Organism: Rattus norvegicus
Source: Gene Ontology annotations
Aspect: molecular function
Evidence codes: IBA biological aspect of ancestor; IDA direct assay; IEA electronic annotation; IMP mutant phenotype; ISO sequence orthology; ISS sequence or structural similarity; TAS traceable author statement

Genes annotated directly (24):
- Adnp (activity-dependent neuroprotector homeobox): enables, IDA PMID:14706557
- Aoc1: enables, IEA; ISS; IBA; ISO
- Aoc3: enables, IEA; IBA; ISO
- Atp7a: enables, IEA; IBA; ISO
- Atp7b: enables, IDA PMID:14732483; IEA; IBA; ISO
- Ccs: enables, IEA; IBA; ISO
- Cp (ceruloplasmin): enables, IDA PMID:12099680; IEA; ISO
- Cuta (cutA divalent cation tolerance homolog): enables, IBA
- Cutc: enables, IBA; IEA; ISO
- Dbh (dopamine beta-hydroxylase): enables, IMP PMID:10573542; IEA; ISS; ISO
- Lox (lysyl oxidase): enables, IMP PMID:16432278; IEA
- Loxl2 (lysyl oxidase-like 2): enables, IEA; ISS; ISO
- Mt3 (metallothionein 3): enables, IDA PMID:12058024; ISS; IEA; ISO
- P2rx2 (purinergic receptor P2X 2): enables, IDA PMID:16190872
- P2rx4 (purinergic receptor P2X 4): enables, IDA PMID:12819199
- P2rx7 (purinergic receptor P2X 7): enables, IDA PMID:17394459
- Pam (peptidylglycine alpha-amidating monooxygenase): enables, IDA PMID:10504734; IDA PMID:16931045; IEA
- Prnd (prion like protein doppel): enables, IBA; IEA; ISO
- Prnp (prion protein): enables, ISS; IBA; IEA; ISO
- Rnpep (arginyl aminopeptidase): enables, IDA PMID:17142967
- S100a5 (S100 calcium binding protein A5): enables, ISS; IEA; ISO
- Slc11a2 (solute carrier family 11 member 2): enables, IDA PMID:9242408
- Snca (synuclein alpha): enables, ISS; IEA; ISO
- Sod1 (superoxide dismutase 1): enables, IMP PMID:12514262; TAS PMID:15337829; IEA; ISS; 2 more

Genes annotated directly: enables, ISO (7):
Ang, Ahcy, Mt1a, Coa6, S100a13, Commd1, Hamp

Genes annotated directly: enables, IEA (12):
- Cox11
- F5 (coagulation factor V)
- F8 (coagulation factor VIII)
- Heph (hephaestin)
- Hephl1 (hephaestin-like 1)
- Loxl1 (lysyl oxidase-like 1)
- Loxl3 (lysyl oxidase-like 3)
- Loxl4 (lysyl oxidase-like 4)
- Moxd1 (monooxygenase, DBH-like 1)
- Moxd2 (monooxygenase, DBH-like 2)
- mt-Co2 (cytochrome c oxidase II, mitochondrial)
- Sco2 (synthesis of cytochrome C oxidase 2)

Genes annotated directly: enables, IEA; ISO (6):
Apoa4, Atox1, Cox17, Or4e2, Or5ar1, Tyr

Genes annotated directly: enables, ISS; ISO (5):
- Gpc1 (glypican 1)
- Il1a (interleukin 1 alpha)
- Park7 (Parkinsonism associated deglycase)
- Slc31a1 (solute carrier family 31 member 1)
- Tp53 (tumor protein p53)

Genes annotated directly: enables, IEA; IBA (4):
Doxl1, Doxl2, Svs1, Sod3

Further genes annotated to more specific terms (4):
- Muc2 (mucin 2, oligomeric mucus/gel-forming)
- Sncb (synuclein, beta)
- Sncg (synuclein, gamma)
- Sumf1 (sulfatase modifying factor 1)

GO term: copper ion binding
Binding to a copper (Cu) ion.
Identifier: GO:0005507
Synonyms: copper binding
Parent terms: is a transition metal ion binding
Child terms with annotated genes: cupric ion binding (4); cuprous ion binding (9)
